Organism: Xenopus laevis
Source: Alliance of Genome Resources disease annotations
Evidence codes: IEA electronic annotation

Associated genes (2):
- setd1a.L (SET domain containing 1A L homeolog): implicated via orthology, IEA based on SETD1A (Hsa)
- setd1a.S (SET domain containing 1A S homeolog): implicated via orthology, IEA based on SETD1A (Hsa)

Disease: early-onset epilepsy 2
An epilepsy characterized by neonatal to childhood onset of generalized tonic-clonic seizures that has material basis in heterozygous mutation in the SETD1A gene on chromosome 16p11.2.
Identifier: DOID:0070471
Synonyms: early-onset epilepsy-2 with or without developmental delay; EPEDD; EPEO2; EPILEPSY, EARLY-ONSET, WITH OR WITHOUT DEVELOPMENTAL DELAY
Parent terms: is a autosomal dominant disease; is a Developmental Disabilities; is a early-onset epilepsy
